spondylometaphyseal dysplasia Sedaghatian type
Caenorhabditis elegans, Alliance of Genome Resources disease annotations

A spondylometaphyseal dysplasia characterized by neonatal lethality, severe metaphyseal chondrodysplasia with mild limb shortening, platyspondyly, delayed epiphyseal ossification, irregular iliac crests, pulmonary hemorrhage, severe hypotonia and cardiorespiratory problems that has material basis in homozygous or compound heterozygous mutation in the GPX4 gene on chromosome 19p13.3.

Identifier: DOID:0112298
Synonyms: Lethal Metaphyseal Dysplasia; Metaphyseal Chondrodysplasia, Congenital Lethal; Sedaghatian Chondrodysplasia; SMDS
Parent terms: is a autosomal recessive disease; is a spondylometaphyseal dysplasia
Evidence codes: IEA electronic annotation

Associated genes (4):
- gpx-2 (Glutathione peroxidase;Glutathione peroxidase 2): implicated via orthology, IEA based on GPX4 (Hsa)
- gpx-1 (Glutathione peroxidase 1): implicated via orthology, IEA based on GPX4 (Hsa)
- gpx-6 (Glutathione peroxidase): implicated via orthology, IEA based on GPX4 (Hsa)
- gpx-7 (Glutathione peroxidase): implicated via orthology, IEA based on GPX4 (Hsa)
